# CCCUGUC

Organism: Sus scrofa
Source: miEAA, miRBase Seed family mature

microRNAs (3):
ssc-miR-339-5p, ssc-miR-4334-3p, ssc-miR-339
